# CURI complex

Organism: Candida albicans SC5314
Source: Gene Ontology annotations
Aspect: cellular component
Evidence codes: IBA biological aspect of ancestor

A protein complex that is involved in the transcription of ribosomal genes. In Saccharomyces this complex consists of Ckb2p, Utp22p, Rrp7p and Ifh1p.

Genes annotated directly (2):
- UTP22 (rRNA-processing protein): part of, IBA
- CAALFM_C202710CA (uncharacterized protein): part of, IBA

Identifier: GO:0032545
Parent terms: is a nuclear protein-containing complex
